Organism: Bos taurus
Source: Gene Ontology annotations
Aspect: molecular function
Evidence codes: IBA biological aspect of ancestor; IEA electronic annotation; ISS sequence or structural similarity

Genes annotated directly (1):
- THG1L: enables, IEA; ISS; IBA

GO term: tRNA guanylyltransferase activity
Catalysis of the posttranscriptional addition of a guanyl residue to the 5' end of a tRNA molecule; observed for His tRNAs.
Identifier: GO:0008193
Parent terms: is a RNA guanylyltransferase activity; is a catalytic activity, acting on a tRNA
